Prenatal maternal abnormality
Homo sapiens, DisGeNET, all sources

UMLS: C4025690
Class: Anatomical Abnormality

Score 0.1 to 0.3 (23):
- ACTA2 (actin alpha 2, smooth muscle)
- CPT1A (carnitine palmitoyltransferase 1A)
- ELN (elastin)
- FBN1 (fibrillin 1)
- FOXE3 (forkhead box E3)
- HADHA (hydroxyacyl-CoA dehydrogenase trifunctional multienzyme complex subunit alpha)
- HADHB (hydroxyacyl-CoA dehydrogenase trifunctional multienzyme complex subunit beta)
- KCNMA1 (potassium calcium-activated channel subfamily M alpha 1)
- LOX (lysyl oxidase)
- SMAD3 (SMAD family member 3)
- MAT2A (methionine adenosyltransferase 2A)
- MYH11 (myosin heavy chain 11)
- MYLK (myosin light chain kinase)
- PAH (phenylalanine hydroxylase)
- PRKG1 (protein kinase cGMP-dependent 1)
- PURA (purine rich element binding protein A)
- TGFB2 (transforming growth factor beta 2)
- TGFB3 (transforming growth factor beta 3)
- TGFBR1 (transforming growth factor beta receptor 1)
- TGFBR2 (transforming growth factor beta receptor 2)
- SLC35A2 (solute carrier family 35 member A2)
- MFAP5 (microfibril associated protein 5)
- KCNMA1-AS1 (KCNMA1 antisense RNA 1)
